hematologic cancer
Drosophila melanogaster, Alliance of Genome Resources disease annotations

An organ system cancer located in the hematological system that is characterized by uncontrolled cellular proliferation in blood, bone marrow and lymph nodes.

Identifier: DOID:2531
Synonyms: blood cancer; hematological malignancies; hematological malignancy; hematological tumors; hematologic malignancies; hematologic malignancy
Parent terms: is a organ system cancer; is a Hematologic Neoplasms
Child terms with annotated genes: lymphoma (223); leukemia (271); bone marrow cancer (211); central nervous system hematologic cancer (2); myeloid sarcoma (2)
Further genes annotated only to more specific terms: 365
Evidence codes: IEA electronic annotation

Associated genes (14):
- Aos1 (Activator of SUMO 1): implicated, CEA (PBac{PB}Aos1<c06048>) PMID:23213407
- CG14694 (uncharacterized protein): implicated via orthology, IEA based on SLC19A1 (Hsa)
- CG17036 (uncharacterized protein): implicated via orthology, IEA based on SLC19A1 (Hsa)
- CG6574 (uncharacterized protein): implicated via orthology, IEA based on SLC19A1 (Hsa)
- ct (cut): implicated, CEA (P{GSV1}GS88A8|P{UAS-Delta.D}unspecified|P{UAS-ct.RNAi.G}unsp) PMID:22438831; CEA (P{UAS-ct.RNAi.A}unspecified) PMID:23212519; CEA (P{UAS-ct.RNAi.B}unspecified) PMID:23212519
- Delta (delta): implicated, CEA (P{GSV1}GS88A8|P{UAS-Delta.D}unspecified|P{UAS-ct.RNAi.G}unsp) PMID:22438831
- hop (hopscotch): implicated, CEA (hop<T42>) PMID:24163435; CEC (hop<Tum>) PMID:31891940; CEC (hop<Tum>) PMID:24163435; 12 more
- lola (longitudinals lacking): implicated, CEA (P{GSV1}GS88A8|P{UAS-Delta.D}unspecified|P{UAS-ct.RNAi.G}unsp) PMID:22438831
- lwr (lesswright): implicated, CEA (lwr<5>) PMID:23213407; CEA (P{?PZ}lwr<4-3>) PMID:23213407; CEA (P{?PZ}lwr<4-3>|lwr<5>) PMID:21203476
- mxc (multi sex combs): implicated, CEA (mxc<1>) PMID:31160313; CEA (mxc<1>) PMID:39684820; CEA (mxc<1>) PMID:33012036; 6 more
- p53 (p53): implicated via orthology, IEA based on TP53 (Hsa)
- psq (pipsqueak): implicated, CEA (P{GSV1}GS88A8|P{UAS-Delta.D}unspecified|P{UAS-ct.RNAi.G}unsp) PMID:22438831
- Su(var)2-10 (Suppressor of variegation 2-10): implicated, CEA (Su(var)2-10<2>|Su(var)2-10<1>) PMID:23213407
- Uba2 (Ubiquitin-like activating enzyme 2): implicated, CEA (P{TRiP.HM05055}unspecified) PMID:21203476
